# Status Migrainosus

Organism: Homo sapiens
Source: Enrichr library GeDiPNet 2023
Set type: genes associated with a disease
Resource: http://gedipnet.bicnirrh.res.in/

Genes (9):
PRDM16, SUGCT, LRP1, HTR2A, CALCA, TRPM8, FHL5, ESR1, TGFBR2
